# Subacute progressive viral hepatitis

Organism: Homo sapiens
Source: Enrichr library DisGeNET
Set type: genes associated with a disease
Resource: https://www.disgenet.org

Genes (9):
- APC (APC regulator of Wnt signaling pathway)
- AXIN1 (axin 1)
- CASP8 (caspase 8)
- CTNNB1 (catenin beta 1)
- IGF2R (insulin like growth factor 2 receptor)
- MET (MET proto-oncogene, receptor tyrosine kinase)
- PDGFRL (platelet derived growth factor receptor like)
- PIK3CA (phosphatidylinositol-4,5-bisphosphate 3-kinase catalytic subunit alpha)
- TP53 (tumor protein p53)
